U5 snRNA 3'-end processing
Drosophila melanogaster, Gene Ontology annotations

Any process involved in forming the mature 3' end of a U5 snRNA molecule.

Identifier: GO:0034476
Synonyms: U5 snRNA 3' end processing
Parent terms: is a snRNA 3'-end processing
Aspect: biological process
Evidence codes: IBA biological aspect of ancestor

Genes annotated directly (2):
- Rrp42 (Rrp42): involved in, IBA
- Rrp45 (Rrp45): involved in, IBA
